Esophagus - Gastroesophageal Junction Female 50-59
Homo sapiens, Enrichr library GTEx Tissues V8 2023

Set type: genes expressed above or below average in a tissue or tissue sample
Resource: https://gtexportal.org/home/

Up-regulated or higher (82):
ACTG2 ADCY5 ANKS1A ANTXR2 ARHGAP10 ARMC9 BARX1 BCHE BTC CACNA1H CACNB2 CALD1 CHRM3 CNN1 COL4A5 COL4A6 CYSLTR1 DGKG DMPK DNAJB5 EML1 FBXO30 FGL2 FLNA FOXF1
FOXF2 FOXP1 GPC4 GRPR HOXA3 HOXA4 HOXB4 HPSE2 HS1BP3 INPP5A ISL1 JPH2 KANK2 KCNMA1 KCNMB1 KCNQ4 KLHL42 LSM11 MAGEB17 MAMDC2 MAP3K20 MEIS1 MRGPRF MYH11 MYL6
MYL9 MYLK MYOC NKX6-1 NRP2 NTN1 OCRL PALLD PDZRN3 PGM5 PLEKHO1 PPP1R12A PPP1R12C PRUNE2 RBPMS RGMB ROR2 RSPO2 RSPO3 S1PR3 SCUBE1 SELENOM SEMA3A SEMA3E SMTN
SYNM TACR2 TEAD3 TGFB1I1 TOX2 VIPR2 WLS
